Organism: Xenopus laevis
Source: Alliance of Genome Resources disease annotations
Evidence codes: IEA electronic annotation

Associated genes (2):
- lrba.L (LPS-responsive vesicle trafficking, beach and anchor containing L homeolog): implicated via orthology, IEA based on LRBA (Hsa)
- lrba.S (LPS-responsive vesicle trafficking, beach and anchor containing S homeolog): implicated via orthology, IEA based on LRBA (Hsa)

Disease: common variable immunodeficiency 8
A common variable immunodeficiency that has material basis in homozygous mutation in the LRBA gene on chromosome 4q31.
Identifier: DOID:0081151
Synonyms: COMBINED IMMUNODEFICIENCY DUE TO LRBA DEFICIENCY; common variable immunodeficiency-8 (CVID8) with autoimmunity; Common Variable Immunodeficiency 8, with Autoimmunity; CVID8; LRBA DEFICIENCY; LRBA-RELATED CONDITION
Parent terms: is a autosomal recessive disease; is a common variable immunodeficiency
